regulation of neuroinflammatory response
Danio rerio, Gene Ontology annotations

Any process that modulates the frequency, rate or extent of neuroinflammatory response.

Identifier: GO:0150077
Parent terms: is a regulation of inflammatory response
Regulates: regulates neuroinflammatory response
Aspect: biological process
Evidence codes: IEA electronic annotation; IMP mutant phenotype

Genes annotated directly (2):
- atp5if1a (ATP synthase inhibitory factor subunit 1a): acts upstream of or within, IMP PMID:29867190
- si:ch211-214p13.9 (si:ch211-214p13.9): involved in, IEA
